Disease: 46,XY sex reversal 5
Species: Homo sapiens
Database: GenCC gene-disease validity submissions
Identifier: MONDO:0013120

Genes (1):
- CBX2 (chromobox 2): limited (semidominant, Ambry Genetics); limited (autosomal recessive, Labcorp Genetics (formerly Invitae)) PMID:9641679 PMID:19361780
